# PMC4715579 F6

Organism: Homo sapiens
Source: Enrichr library PFOCR Pathways 2023
Set type: genes read from a pathway figure of a published paper
Resource: https://pfocr.wikipathways.org/

Genes (28):
ANXA11, ATXN10, CAPNS1, CCT4, COPS5, CSNK1A1, FUS, GLO1, GSN, HSPD1, LONP1, MT-CO2, NAMPT, NF2, NUMA1, PDCD11, PLAA, PROX1, RUVBL2, SF3B1, SNRPB, STAU1, TARDBP, TUBB, TUBB2A,
TUBB4A, WTAP, YBX3

Study: PMC4715579
